# positive regulation of transcription of nucleolar large rRNA by RNA polymerase I

Organism: Sus scrofa
Source: Gene Ontology annotations
Aspect: biological process
Evidence codes: IBA biological aspect of ancestor; IEA electronic annotation

Any process that activates or increases the frequency, rate or extent of transcription of nuclear large rRNA mediated by RNA polymerase I.

Genes annotated directly (1):
- PWP1 (PWP1 homolog, endonuclein): involved in, IBA; IEA

Genes annotated directly: involved in, IEA (9):
- DDX11 (DEAD/H-box helicase 11)
- IPPK (inositol-pentakisphosphate 2-kinase)
- MARS1 (methionyl-tRNA synthetase 1)
- MTOR (mechanistic target of rapamycin kinase)
- NCL
- NOL11 (nucleolar protein 11)
- PIH1D1 (PIH1 domain containing 1)
- SMARCA4 (SWI/SNF related, matrix associated, actin dependent regulator of chromatin, subfamily a, member 4)
- SMARCB1 (SWI/SNF related, matrix associated, actin dependent regulator of chromatin, subfamily b, member 1)

Identifier: GO:1901838
Synonyms: activation of transcription of nuclear rRNA large Pol I transcript; positive regulation of transcription of nuclear large rRNA transcript from RNA polymerase I promoter; positive regulation of transcription of nuclear rRNA large Pol I transcript; up regulation of transcription of nuclear large rRNA transcript from RNA polymerase I promoter; up regulation of transcription of nuclear rRNA large Pol I transcript; up-regulation of transcription of nuclear large rRNA transcript from RNA polymerase I promoter
Parent terms: is a positive regulation of transcription by RNA polymerase I; is a regulation of transcription of nucleolar large rRNA by RNA polymerase I
Regulates: positively regulates nucleolar large rRNA transcription by RNA polymerase I
